Organism: Saccharomyces cerevisiae
Source: YeastEnrichr library PPI Hubs BioGRID 2018
Set type: interaction partners of the named gene

Genes (54):
- RPN2 (proteasome regulatory particle base subunit RPN2)
- RPN1 (proteasome regulatory particle base subunit RPN1)
- TAT1 (amino acid transporter TAT1)
- CUZ1 (Cuz1p)
- RPN8 (proteasome regulatory particle lid subunit RPN8)
- CSE4 (centromeric DNA-binding histone H3-like protein CSE4)
- RPT5 (proteasome regulatory particle base subunit RPT5)
- SPT10 (Spt10p)
- PRE6 (proteasome core particle subunit alpha 4)
- HSP104 (chaperone ATPase HSP104)
- ATG12 (Atg12p)
- SSB2 (Hsp70 family ATPase SSB2)
- SSE1 (adenyl-nucleotide exchange factor SSE1)
- RPN13 (proteasome regulatory particle lid subunit RPN13)
- EST1 (Est1p)
- SEC27 (coatomer subunit beta')
- SPG5 (Spg5p)
- RPN6 (proteasome regulatory particle lid subunit RPN6)
- DUF1 (Duf1p)
- RVB1 (RuvB family ATP-dependent DNA helicase pontin)
- RPN5 (proteasome regulatory particle lid subunit RPN5)
- SBP1 (Sbp1p)
- ECM29 (Ecm29p)
- RPN11 (proteasome regulatory particle lid subunit RPN11)
- TSC11 (TORC2 complex subunit TSC11)
- RPT2 (proteasome regulatory particle base subunit RPT2)
- SET2 (histone methyltransferase SET2)
- RPT1 (proteasome regulatory particle base subunit RPT1)
- RPN10 (proteasome regulatory particle base subunit RPN10)
- PUF3 (mRNA-binding protein PUF3)
- RPT3 (proteasome regulatory particle base subunit RPT3)
- RPT4 (proteasome regulatory particle base subunit RPT4)
- MKK2 (putative mitogen-activated protein kinase kinase MKK2)
- RPT6 (proteasome regulatory particle base subunit RPT6)
- UBP6 (ubiquitin-specific protease UBP6)
- RPN14 (Rpn14p)
- ESC1 (Esc1p)
- HOG1 (mitogen-activated protein kinase HOG1)
- CDC3 (septin CDC3)
- NAS6 (Nas6p)
- CMP2 (calcineurin catalytic subunit A)
- HSM3 (Hsm3p)
- RPN12 (proteasome regulatory particle lid subunit RPN12)
- DHH1 (DExD/H-box ATP-dependent RNA helicase DHH1)
- SEM1 (proteasome regulatory particle lid subunit SEM1)
- CDC25 (Ras family guanine nucleotide exchange factor CDC25)
- RMP1 (Rmp1p)
- SEC18 (AAA family ATPase SEC18)
- PRE1 (proteasome core particle subunit beta 4)
- RPN3 (proteasome regulatory particle lid subunit RPN3)
- PSMD5
- BFR1 (Bfr1p)
- TOM1 (E3 ubiquitin-protein ligase TOM1)
- RPN9 (proteasome regulatory particle lid subunit RPN9)

Set: RPN7
